Transcription factor: ZBTB33 (zinc finger and BTB domain containing 33)
Species: Homo sapiens
Database: ChEA3 tissue library, colon
Content: genes co-expressed with the factor in samples of this tissue

Co-expressed genes (300):
JADE3, NUDT21, CPSF3, ACTL6A, MRPL19, OLA1, ENOX2, CDKN3, DUS4L, PRPF40A, RHOT1, NDC1, AMMECR1, NAA30, CEP72, CDC23, DOK7, SUZ12, ZFR, PRMT3, ZW10, TMEM243, STK26, RPAP3, CCNB2,
TMEM237, RAD51AP1, INTS13, SENP1, MRPS27, TDP1, PAIP1, DBF4, HSPA9, TMX1, MED21, MELK, TTK, CBX3, SPTLC1, ACP1, ORC5, MRPL30, NSUN2, SLF1, SUV39H2, RHEB, YARS2, PSMA1, TARS1,
HDAC2, HSDL1, GNPDA1, CENPU, MRPS30, SLC1A5, TIMCC, AP3M1, SMKR1, DLAT, CKAP2, ZNF749, RPE, YES1, CLPB, ENOPH1, SAAL1, ZNF45, SINHCAF, TOP2A, SOCS4, ATF2, CHAC2, TRIP13, NUSAP1,
MSH2, LANCL1, HNRNPC, RPP40, DARS2, MRPL3, MTFR1, NDC80, HEATR1, CTPS2, RFC5, ANLN, PRIM1, SSBP1, RINT1, DARS1, ARMCX5, PALB2, VMA21, LRRC40, PCID2, NONO, ZNF146, JPT2, MTHFD1,
NARS2, KIF4A, MSANTD4, POLR2D, KPNA1, MTDH, AASDHPPT, CENPH, ASNSD1, YEATS4, LARP4, NUP54, LAS1L, POLE2, ALKBH1, BTF3L4, DNAJC14, DHX36, BUB1B, GGCT, C4orf46, PHKA1, CENPA, GRPEL2, TRMT6,
C5orf24, E2F6, SVIP, DENR, VRK2, SDAD1, RFC3, FAM169A, DEK, PCNA, CSE1L, XTBD1, FAM133B, H2BC13, RFC2, PRPS1, TSR1, SLC9A6, H2BC15, MRPL50, NEDD1, VPS35, DCUN1D5, CDK8, NOL11,
GLO1, NOL8, POT1, PLRG1, G3BP1, PSMC2, CENPQ, DCUN1D1, DHX15, EEF1E1, SRPK2, CPSF4, ZC3H11B, USP1, LIN9, CKAP5, IPO11, XRN2, SPRTN, HIBADH, NEIL3, NUP160, HMMR, SART3, ARL5A,
SP5, DDX20, ECT2, RBBP8, OGFOD1, PHF6, HAUS2, TBK1, XPOT, FAIM, PGM2, FANCI, NEMP1, PSMD2, EIF3J, EDAR, WDR36, IPO7, POLR3F, COMMD10, BTBD1, HNRNPR, CAND1, VRK1, RNASEH1,
FGF20, ATPSCKMT, NCAPH, RHNO1, SLC25A15, MIPEP, RLIM, EIF2S2, ZNF148, RFC4, ERCC8, M6PR, SF3B1, GLS2, CHM, MSL3B, DDIAS, NUP205, CEBPZ, RPA3, FECH, POLA1, ANAPC7, ZNF138, METTL9,
KIAA1586, NBN, TIGD2, H3C8, SDHAF3, PPIG, SUMO2, TOMM34, CWC22, CCNA2, POLA2, H4C8, PARPBP, DLGAP5, UBA2, PSMG1, NCAPG2, RWDD4, ZNF473, REXO4, PLEKHA8, POLR1B, CUL1, H4C3, NUP155,
RCBTB1, UTP23, CENPI, UBE2T, ARL14EP, KIF2A, SMAD5, NUP88, CCT4, RRM1, EIF1AX, SNRNP40, IGFL1P1, FGF3, NAA35, MAPKAPK3, PUS7, BARD1, ARL6IP6, TSN, CACUL1, XRCC5, ARHGAP11A, PLK4, MTRR,
TMEM185B, SF3A3, H2BC6, BAG5, ANAPC10, SMC2, POLD2, ATP7A, SUB1, SRFBP1, PRKAR1B, H2BC4, VPS33A, CKS1B, SLC39A10, RNF216, CHCHD6, CENPF, FAM185A, NUF2, ORC3, STMN1, ERI2, UBE2C, AMER1
